Organism: Homo sapiens
Source: miEAA, NPInter precursor

microRNAs (3):
- hsa-mir-6838
- hsa-mir-181d
- hsa-mir-181c

microRNA set: NONHSAG007948
